Organism: Homo sapiens
Source: Harmonizome dataset HMDB Metabolites of Enzymes
Set type: metabolite
Association: protein-metabolite associations by manual literature curation
Measurement: association by literature curation

Genes (34):
- CETP (cholesteryl ester transfer protein)
- MTTP (microsomal triglyceride transfer protein)
- APOA5 (apolipoprotein A5)
- CD36 (CD36 molecule (CD36 blood group))
- PNPLA4 (patatin like domain 4, phospholipase and triacylglycerol lipase)
- LIPG (lipase G, endothelial type)
- CPT2 (carnitine palmitoyltransferase 2)
- PNLIPRP2 (pancreatic lipase related protein 2 (gene/pseudogene))
- APOE (apolipoprotein E)
- PLB1 (phospholipase B1)
- MGLL (monoglyceride lipase)
- MOGAT1 (monoacylglycerol O-acyltransferase 1)
- CEL (carboxyl ester lipase)
- APOA4 (apolipoprotein A4)
- LIPA (lipase A, lysosomal acid type)
- LIPE (lipase E, hormone sensitive type)
- P4HB (prolyl 4-hydroxylase subunit beta)
- PNLIPRP1 (pancreatic lipase related protein 1)
- MOGAT2 (monoacylglycerol O-acyltransferase 2)
- MOGAT3 (monoacylglycerol O-acyltransferase 3)
- CPT1B (carnitine palmitoyltransferase 1B)
- APOB (apolipoprotein B)
- APOA1 (apolipoprotein A1)
- DGAT2 (diacylglycerol O-acyltransferase 2)
- LIPF (lipase F, gastric type)
- PNLIP (pancreatic lipase)
- APOC3 (apolipoprotein C3)
- LPL (lipoprotein lipase)
- PNPLA3 (patatin like domain 3, 1-acylglycerol-3-phosphate O-acyltransferase)
- CES1 (carboxylesterase 1)
- SLC27A1 (solute carrier family 27 member 1)
- DGAT1 (diacylglycerol O-acyltransferase 1)
- LIPC (lipase C, hepatic type)
- CPT1A (carnitine palmitoyltransferase 1A)

Set: TG(20:4(8Z,11Z,14Z,17Z)/18:0/22:6(4Z,7Z,10Z,13Z,16Z,19Z))
Link: http://www.hmdb.ca/metabolites/HMDB55554
